Organism: Mus musculus (genes given as human orthologs)
Source: Harmonizome dataset MPO Gene-Phenotype Associations
Set type: phenotype
Association: gene-phenotype associations from phenotyping studies of knockout mice
Measurement: association by various assays depending on phenotype

Genes (938):
ABCA1, ABCB1, ABCC10, ABCG5, ABL1, ACKR3, ACP2, ACSL3, ACSL4, ACVR2A, ADA, ADAMTS13, ADGRB1, ADGRE1, ADGRF5, AFF1, AGER, AGL, AGO2, AIF1, AIM2, AIRE, AKAP13, AKAP9, ALAS2,
ALPL, AMPD3, ANK1, ANKRD11, AP1G1, APC, APEX2, APOE, ARHGAP15, ARHGDIA, ARHGDIB, ARHGEF1, ARHGEF4, ARHGEF5, ARHGEF6, ARID3A, ARID4A, ARID5A, ARID5B, ARL4D, ARRB2, ASL, ASNS, ASPM, ASXL1,
ATF2, ATG16L2, ATM, ATP11C, ATP6V0A1, ATP8A1, ATR, B2M, B3GNT5, B4GALT1, B9D1, BACH2, BAD, BAG3, BATF, BATF3, BBS5, BCL10, BCL11A, BCL11B, BCL2, BCL2L1, BCL2L11, BCL3, BCL6,
BCL6B, BCLAF1, BHLHE40, BHLHE41, BIRC2, BIRC3, BLNK, BMAL1, BMF, BMP4, BNIP3L, BRAF, BST1, BTK, BUB1B, C1GALT1, C3, C3AR1, C5AR1, CACNB4, CACYBP, CADM1, CAMK4, CAMP, CARD11,
CARMIL2, CASP3, CBFA2T3, CBFB, CBL, CCBE1, CCDC171, CCL11, CCL13, CCL19, CCL25, CCL3L3, CCL5, CCND3, CCR1, CCR10, CCR2, CCR3, CCR4, CCR5, CCR6, CCR7, CCR9, CD101, CD19,
CD1D, CD207, CD22, CD247, CD27, CD274, CD28, CD320, CD34, CD3D, CD3E, CD3G, CD4, CD40, CD40LG, CD44, CD47, CD5, CD59, CD5L, CD69, CD70, CD72, CD74, CD79A,
CD79B, CD81, CD83, CD84, CD86, CD8A, CD8B, CDH17, CDK5RAP2, CDK6, CDKN1A, CDKN1C, CDS2, CEBPA, CEBPB, CEBPE, CERK, CHD2, CHD7, CHI3L1, CHRNA7, CHRNA9, CHRNB2, CHST1, CHST3,
CIAPIN1, CIITA, CLEC10A, CLEC1B, CLEC4D, CLEC4E, CLK1, CNN2, COL10A1, COL4A1, COL4A2, COL4A5, COMMD3-BMI1, CORO1A, CPA3, CR2, CREBBP, CRIP3, CRLF2, CRLF3, CSF1, CSF1R, CSF2RB, CSF3, CSF3R,
CTCF, CTLA4, CTSD, CTSG, CTSV, CUX1, CX3CL1, CX3CR1, CXCL10, CXCL12, CXCL14, CXCL16, CXCL6, CXCR2, CXCR4, CYBC1, CYCS, CYLD, CYP1A1, CYP27B1, CYTIP, DAP, DAPP1, DCBLD2, DCK,
DCLRE1C, DEF6, DGKZ, DIAPH1, DKC1, DKK3, DLK1, DLL1, DMTF1, DNASE1L2, DNASE2, DNMT3B, DNTT, DOCK2, DOCK8, DTNBP1, DTX1, E2F1, E2F4, EBF1, EBI3, EDC4, EEF1A2, EGFR, EGR1,
ELF4, ELK4, ELMOD1, ENTPD1, EOMES, EP300, EP400, EPB42, EPO, EPOR, EPS15, ERCC2, ERG, ESR1, ESRRA, ETS1, EWSR1, EXOC6, F2RL1, F3, FADS1, FAM53B, FANCA, FANCC, FARP2,
FARSA, FAS, FASLG, FASTK, FBXL3, FBXO11, FBXO7, FCER1A, FCER1G, FCMR, FECH, FERMT3, FES, FGF23, FGFRL1, FHIT, FLI1, FLT3, FLT3LG, FLVCR1, FNIP1, FOS, FOXN1, FOXO3, FOXP1,
FOXP3, FPR2, FUS, FYB1, FYN, FZD9, G6PC3, G6PD, GAB2, GABPA, GADD45A, GALC, GALNT1, GALR2, GATA1, GATA3, GCLC, GCNT2, GFI1, GFI1B, GHRHR, GIMAP1-GIMAP5, GIMAP6, GIT2, GJD4,
GNAI2, GNMT, GON4L, GP1BA, GP1BB, GP9, GPC2, GPER1, GPI, GPR15, GPR183, GPR55, GPR68, GPR83, GPSM3, GRAP2, GRHL3, GSE1, GSTA3, GSTZ1, GSX1, H2AX, HAX1, HBP1, HCLS1,
HCST, HDC, HELLS, HEPH, HGF, HIRA, HIVEP2, HIVEP3, HK1, HLA-A, HLA-DMA, HLA-DQA1, HLA-DQB1, HLA-G, HMGN5, HMOX1, HNRNPLL, HOXB4, HPRT1, HR, HRH1, HTR3A, HTRA2, HYAL2, ICOS,
ID1, ID2, ID3, IDO1, IER3, IFITM1, IFNAR1, IFNAR2, IFNB1, IFNE, IFNGR1, IFT20, IGHD, IGHG1, IGHM, IGKC, IGLC1, IGLL1, IKBKG, IKZF1, IKZF3, IL10, IL13, IL15, IL15RA,
IL17A, IL17C, IL17F, IL17RA, IL17RB, IL1R1, IL2, IL21, IL21R, IL22, IL23A, IL25, IL2RB, IL2RG, IL33, IL33R, IL34, IL36R, IL4, IL4R, IL5, IL5RA, IL6, IL6ST, IL7,
IL7R, ING1, INHA, INPP5D, IREB2, IRF1, IRF2, IRF4, IRF8, ITFG2, ITGA2B, ITGA4, ITGA6, ITGAD, ITGAE, ITGAL, ITGAM, ITGB3, ITGB6, ITGB7, ITK, ITPKB, JAG2, JAK1, JAK2,
JAK3, JARID2, JCHAIN, KAT6A, KAZN, KCNE2, KCNJ12, KDELR1, KDM4C, KDM8, KERA, KIAA1549L, KIFAP3, KISS1R, KIT, KITLG, KL, KLF1, KLF13, KLF3, KLHDC2, KLHL6, KLRK1, KMT2A, KMT2E,
KMT5B, KPNA1, KPTN, LAIR1, LAMA2, LAMA4, LAMC3, LAT, LBR, LCK, LCN2, LCP2, LDHA, LEP, LEPR, LGALS3, LGALS9B, LGMN, LIF, LIG1, LIG4, LMO2, LRFN2, LRMDA, LRP5,
LTA, LTB, LTB4R, LTBR, LUM, LYL1, LYN, LYST, MADCAM1, MAEA, MAFG, MALT1, MAML1, MAP3K14, MAPK3, MARCHF1, MAVS, MC4R, MCF2L, MCL1, MCM4, MDK, MDM2, MECOM, MEFV,
MEIS1, MERTK, MFAP2, MFAP5, MGAT2, MGAT4B, MIF, MINDY1, MIR144, MIR150, MIR155, MIR210, MIR451A, MITF, MLLT3, MMP12, MMP19, MMP2, MMP9, MPIG6B, MPL, MPV17, MPZL2, MRAS, MRC1,
MRPL54, MS4A1, MSH2, MSI2, MSX2, MTHFD1, MTOR, MTSS1, MTTP, MTUS1, MYB, MYBL1, MYC, MYCL, MYD88, MYH9, MYL12A, MYO1C, MYO1E, MYO1G, MYO9B, MYSM1, MYT1L, NAMPT, NBEAL2,
NBN, NCAPH2, NCKAP1L, NCOA3, NCOR1, NCR1, NDST2, NDST3, NDUFS3, NEDD4, NEDD9, NF1, NFATC1, NFATC2IP, NFE2, NFE2L2, NFIL3, NFKB1, NFKB2, NFKBIA, NFKBIB, NFKBID, NHEJ1, NIPAL3, NKX2-3,
NLK, NLRC5, NLRP10, NLRP12, NLRP3, NOS2, NOTCH1, NOTCH2, NOTCH3, NPC2, NPM1, NPY1R, NPY2R, NQO1, NR1D2, NR3C1, NRAS, NUP98, OSMR, OTUB2, OXR1, P2RX5, PARL, PARP14, PARVB,
PATZ1, PAX1, PAX5, PBX1, PCGF2, PCLAF, PCSK1, PDCD1, PDCD1LG2, PDGFB, PDGFRB, PEDS1, PFDN1, PGM3, PHTF2, PHYKPL, PICALM, PIK3AP1, PIK3C2A, PIK3CD, PIK3CG, PIK3R1, PITPNM1, PITX3, PKLR,
PKNOX1, PLA2G10, PLA2G6, PLCD1, PLCG2, PLCL2, PLEK, PLEKHG1, PLSCR1, PML, PNP, POLG, POLM, POU1F1, POU2AF1, POU2F2, PPM1D, PPP1R15B, PPP3CB, PRDM1, PRF1, PRKAA1, PRKAB1, PRKAG1, PRKCB,
PRKCD, PRKCH, PRKCQ, PRKCZ, PRKDC, PRKG1, PROCR, PROS1, PRSS50, PSMB10, PSMB11, PSMB9, PSME3, PSPH, PTCRA, PTH, PTHLH, PTN, PTPN2, PTPN22, PTPN6, PTPRC, PTRH2, PTTG1, PURA,
PYCARD, RAB27A, RABGGTA, RAC2, RAD50, RAG1, RAG2, RANBP10, RAPGEF2, RARRES2, RASA3, RASGRP1, RASGRP3, RASSF2, RASSF5, RB1, RBBP7, RC3H1, RELA, RELB, RFX5, RGS1, RGS10, RGS13, RGS5,
RHBDF2, RHOF, RHOH, RIC1, RIGI, RIOX2, RIPK1, RNASE10, RNF168, RNF8, RORC, RPL22, RPL27A, RRAS, RRAS2, RUNX1, RUNX2, RUNX3, RUVBL2, S1PR1, S1PR5, SAMD9L, SAP130, SASH3, SATB1,
SCARF2, SCMH1, SELE, SELL, SELP, SEMA4D, SEMA5B, SENP1, SEPTIN8, SERPINB1, SERPINB2, SERPINI2, SETD1A, SETMAR, SFN, SFRP1, SGMS1, SGO1, SGPL1, SH2B3, SH2D1A, SH2D3C, SH3BP2, SHARPIN, SHCBP1,
SIAE, SIGLEC1, SIN3B, SIPA1, SIRPA, SIRT1, SIRT2, SIRT6, SIT1, SLC11A2, SLC19A1, SLC19A2, SLC20A1, SLC37A4, SLC38A10, SLC39A3, SLC4A1, SLC4A4, SLC7A1, SLX4, SMAP1, SMARCAL1, SNAI2, SOCS1, SOD1,
SORBS1, SOX13, SOX4, SP3, SPARC, SPI1, SPNS2, SPP1, SPPL2A, SPSB2, SPTA1, SPTB, SQSTM1, SRGN, SRSF4, SSBP2, ST14, ST3GAL4, ST6GAL1, ST8SIA1, STAT2, STAT3, STAT5A, STAT5B, STAT6,
STIM1, STK17B, STK4, STX11, SUCO, SYK, SYTL1, TACC3, TAL1, TAP1, TAP2, TAPBP, TBK1, TBX21, TCF12, TCF3, TCF7, TCHP, TCIRG1, TDP2, TESPA1, TET1, TET2, TF, TGFB1,
TGM2, THBS1, THEMIS, THPO, THRA, TICAM1, TINF2, TIPARP, TLR5, TLR7, TLR8, TMC6, TMEM127, TMEM64, TMOD3, TMPRSS6, TNF, TNFRSF11A, TNFRSF13C, TNFRSF17, TNFSF11, TNFSF13B, TNFSF15, TNRC6A, TOM1L2,
TOX, TP53, TP53BP1, TPO, TPP2, TRAF2, TRAF3, TRAF3IP3, TRAF6, TRBV14, TRDMT1, TREM1, TREML1, TRIB1, TRIB2, TRPM4, TSHR, TSPAN33, TTC7A, TUBB1, TUSC2, TWSG1, TXNIP, UACA, UNC13D,
UNC93B1, USP18, USP3, USP38, VAV1, VAV2, VCF1, VDR, VEGFA, VPREB1, WAS, WDR1, WDR37, WHRN, WIPF1, WNT1, WNT4, WTAP, WWOX, XBP1, XCL1, XCR1, XRCC5, XRCC6, ZAP70,
ZBTB1, ZBTB16, ZBTB46, ZBTB7A, ZBTB7B, ZC3HC1, ZDHHC13, ZEB1, ZFP36, ZFP36L2, ZFPM1, ZNF175, ZNF335

Set: decreased hematopoietic cell number
fewer than expected number of cells of the hematopoietic lineage (Mammalian Phenotype Ontology, MP_0011182)
Link: http://www.informatics.jax.org/searches/Phat.cgi?id=MP:0011182
